Gene set: OSBPL3
Species: Homo sapiens
Database: Enrichr library BioPlex 2017
Set type: proteins that physically interact with the named protein or belong to its complex
Resource: http://bioplex.hms.harvard.edu/

Genes (16):
NOP53 PRICKLE3 AURKA VAPA HACL2 ARRDC1 TTI2 CPNE2 JPH4 TSPYL1 ACTR3B ZFPL1 HDAC11 VAPB TRAF1 HIF1AN
